# Septicaemia due to gram-negative organism, unspecified

Organism: Homo sapiens
Source: DisGeNET, all sources
Class: Disease or Syndrome

Score below 0.1, mostly text-mined (33):
TLR4, TLR2, BPI, CD14, CRP, MBL2, VIP, AGER, APOH, CASP4, CD80, CHIT1, DUSP1, F3, FCGR3A, FCGR3B, IL1B, IL10, LBP, LTA, SOAT1, UQCRH, PGLYRP1, S1PR2, PROCR,
KLRK1, IL17D, MYDGF, CRLF2, IMMP2L, IL27, NCR3LG1, KLRC4-KLRK1

UMLS: C0036685
